Disease: spinocerebellar ataxia 14
Species: Homo sapiens
Database: Alliance of Genome Resources disease annotations
Description: An autosomal dominant cerebellar ataxia that is characterized by progressive ataxia, dysarthria and dysphagia, has material basis in mutation in the PRKCG gene.
Identifier: DOID:0050964
Synonyms: PRKCG-related condition; PRKCG-RELATED DISORDERS; SCA14; spinocerebellar ataxia type 14
Parent terms: is a autosomal dominant cerebellar ataxia
Evidence codes: IAGP association of genotype and phenotype; IEA electronic annotation

Associated genes (1):
- PRKCG (protein kinase C gamma): implicated via orthology, IEA based on Prkcg (Mmu) | implicated, IAGP
